regulation of chemotaxis
Xenopus laevis, Gene Ontology annotations

Any process that modulates the frequency, rate or extent of the directed movement of a motile cell or organism in response to a specific chemical concentration gradient.

Identifier: GO:0050920
Parent terms: is a regulation of response to external stimulus; is a regulation of locomotion
Regulates: regulates chemotaxis
Child terms with annotated genes: regulation of leukocyte chemotaxis (1); positive regulation of chemotaxis (2); regulation of positive chemotaxis (1); regulation of axon guidance (2)
Aspect: biological process
Evidence codes: IEA electronic annotation

Genes annotated directly (3):
- plxna4.L (plexin A4 L homeolog): acts upstream of or within, IEA
- plxna3.L (plexin A3 L homeolog): acts upstream of or within, IEA
- plxna4.S (plexin A4 S homeolog): acts upstream of or within, IEA

Further genes annotated to more specific terms (4):
il16.L, atoh7.S, ccr2.L, atoh7.L
